# Arp2/3 protein complex

Organism: Candida albicans SC5314
Source: Gene Ontology annotations
Aspect: cellular component
Evidence codes: IBA biological aspect of ancestor

A stable protein complex that contains two actin-related proteins, Arp2 and Arp3, and five novel proteins (ARPC1-5), and functions in the nucleation of branched actin filaments.

Genes annotated directly: part of, IBA (7):
- ARC15 (Arc15p)
- ARC18 (Arc18p)
- ARC19 (Arc19p)
- ARC35 (Arc35p)
- ARC40 (Arc40p)
- ARP2 (actin-related protein 2)
- ARP3 (actin-related protein 3)

Identifier: GO:0005885
Parent terms: is a protein-containing complex; part of actin cytoskeleton
